Organism: Homo sapiens
Source: miEAA, NPInter mature

microRNAs (190):
hsa-miR-543, hsa-miR-2278, hsa-miR-7-1-3p, hsa-miR-498-5p, hsa-miR-618, hsa-miR-30a-3p, hsa-miR-2052, hsa-miR-181b-5p, hsa-miR-648, hsa-miR-633, hsa-miR-370-3p, hsa-miR-1207-3p, hsa-miR-218-2-3p, hsa-miR-1184, hsa-miR-1246, hsa-miR-491-3p, hsa-miR-199b-3p, hsa-miR-374a-3p, hsa-miR-181a-3p, hsa-miR-136-3p, hsa-miR-22-3p, hsa-miR-4323, hsa-miR-329-3p, hsa-miR-138-2-3p, hsa-miR-192-3p,
hsa-miR-29b-1-5p, hsa-miR-93-3p, hsa-miR-3145-3p, hsa-miR-3194-5p, hsa-miR-330-3p, hsa-miR-579-3p, hsa-miR-30d-3p, hsa-miR-744-3p, hsa-miR-367-3p, hsa-miR-558, hsa-miR-506-3p, hsa-miR-323a-3p, hsa-miR-4301, hsa-miR-568, hsa-miR-574-3p, hsa-miR-377-3p, hsa-miR-30e-3p, hsa-miR-4308, hsa-miR-4282, hsa-miR-28-3p, hsa-miR-200b-3p, hsa-miR-664a-3p, hsa-miR-532-3p, hsa-miR-141-3p, hsa-miR-466,
hsa-miR-455-3p, hsa-miR-577, hsa-miR-19a-3p, hsa-miR-92a-1-5p, hsa-miR-3128, hsa-miR-1227-3p, hsa-miR-3133, hsa-miR-300, hsa-miR-3189-3p, hsa-miR-202-3p, hsa-miR-3156-5p, hsa-miR-562, hsa-miR-215-5p, hsa-miR-944, hsa-miR-548a-3p, hsa-miR-584-5p, hsa-miR-147a, hsa-miR-92b-3p, hsa-miR-670-3p, hsa-miR-1285-3p, hsa-miR-527, hsa-miR-769-3p, hsa-miR-1202, hsa-miR-32-3p, hsa-miR-425-3p,
hsa-miR-4286, hsa-miR-148a-3p, hsa-miR-335-3p, hsa-miR-369-3p, hsa-miR-502-5p, hsa-miR-603, hsa-miR-548g-3p, hsa-miR-4271, hsa-miR-188-3p, hsa-miR-224-3p, hsa-miR-1825, hsa-miR-570-3p, hsa-miR-25-3p, hsa-miR-361-3p, hsa-miR-1253, hsa-miR-181c-3p, hsa-miR-4263, hsa-miR-548f-3p, hsa-miR-200a-3p, hsa-miR-1261, hsa-miR-936, hsa-miR-381-3p, hsa-miR-891b, hsa-miR-340-3p, hsa-miR-31-3p,
hsa-miR-7-2-3p, hsa-miR-106a-3p, hsa-miR-552-3p, hsa-miR-548e-3p, hsa-miR-3119, hsa-miR-411-3p, hsa-miR-522-3p, hsa-miR-6088, hsa-miR-3202, hsa-miR-4275, hsa-miR-380-3p, hsa-miR-1260b, hsa-miR-194-5p, hsa-miR-129-2-3p, hsa-miR-30b-3p, hsa-miR-362-3p, hsa-miR-665, hsa-miR-1265, hsa-miR-139-3p, hsa-miR-154-3p, hsa-miR-2113, hsa-miR-590-3p, hsa-miR-16-2-3p, hsa-miR-608, hsa-miR-890,
hsa-miR-501-3p, hsa-miR-494-3p, hsa-miR-3179, hsa-miR-3148, hsa-miR-2115-3p, hsa-miR-138-1-3p, hsa-miR-181d-5p, hsa-miR-363-3p, hsa-miR-124-3p, hsa-miR-657, hsa-miR-125b-2-3p, hsa-miR-1262, hsa-miR-337-3p, hsa-miR-105-3p, hsa-miR-548u, hsa-miR-30c-1-3p, hsa-miR-186-3p, hsa-miR-507, hsa-miR-3149, hsa-miR-4325, hsa-miR-1238-3p, hsa-miR-513b-5p, hsa-miR-875-3p, hsa-miR-1305, hsa-miR-4292,
hsa-miR-374c-5p, hsa-miR-323b-3p, hsa-miR-92a-2-5p, hsa-miR-580-3p, hsa-miR-205-3p, hsa-miR-3163, hsa-miR-557, hsa-miR-1260a, hsa-miR-651-5p, hsa-miR-384, hsa-miR-195-3p, hsa-miR-199a-3p, hsa-miR-582-3p, hsa-miR-621, hsa-miR-2110, hsa-miR-4770, hsa-miR-1915-3p, hsa-miR-302a-3p, hsa-miR-3165, hsa-miR-607, hsa-miR-29b-2-5p, hsa-miR-3065-3p, hsa-miR-374b-3p, hsa-miR-4272, hsa-miR-19b-1-5p,
hsa-miR-3171, hsa-miR-3137, hsa-miR-1293, hsa-miR-539-5p, hsa-miR-297, hsa-miR-376c-3p, hsa-miR-143-3p, hsa-miR-606, hsa-miR-518a-3p, hsa-miR-655-3p, hsa-miR-892a, hsa-miR-3173-3p, hsa-miR-576-3p, hsa-miR-2054, hsa-miR-383-5p

microRNA set: RNF11
